Lupus Nephritis
Homo sapiens, Harmonizome dataset DisGeNET Gene-Disease Associations

Glomerulonephritis associated with autoimmune disease SYSTEMIC LUPUS ERYTHEMATOSUS. Lupus nephritis is histologically classified into 6 classes: class I - normal glomeruli, class II - pure mesangial alterations, class III - focal segmental glomerulonephritis, class IV - diffuse glomerulonephritis, class V - diffuse membranous glomerulonephritis, and class VI - advanced sclerosing glomerulonephritis (The World Health Organization classification 1982). (Experimental Factor Ontology, EFO_0005761)

Link: https://www.disgenet.org/browser/0/1/0/C0024143
Set type: disease
Association: gene-disease associations curated from genetic association studies
Measurement: genetic association by data aggregation from genome-wide association and other genetic association studies

Genes (448):
ABCC11, ABCC8, ABCD1, ACE, ACR, ACTB, ACTN4, ADAM17, ADAMTS13, ADD2, ADIPOQ, ADM, AGA, AGER, AGT, AGTR1, AHCY, AHSA1, AICDA, AIM2, AIMP1, AIMP2, AIRE, AKT1, ALB,
ALG1, ANGPT2, ANKRD1, ANKRD50, ANP32B, ANXA2, API5, APOL1, ARHGEF5, ATF4, ATF7IP, ATG5, ATN1, AURKA, AXIN2, AXL, B2M, BACH1, BAG1, BAGE3, BARX2, BAX, BCL2, BDNF, BGN,
BLK, BTK, BTLA, C1S, C3, C3AR1, C5, C5AR1, CABIN1, CALR, CAMK1D, CAMK4, CARD9, CASP3, CCL11, CCL17, CCL2, CCL3L1, CCL5, CCN2, CCR1, CCR2, CCR5, CD163, CD19,
CD274, CD28, CD34, CD38, CD40, CD40LG, CD44, CD46, CD68, CD74, CD80, CD86, CDKN1A, CFB, CFH, CFHR3, CFHR5, CLEC4E, CLEC7A, CLU, CMIP, CMKLR1, COL1A1, COL4A1, CP,
CRK, CRP, CSF1, CSF1R, CST3, CTLA4, CTNNB1, CTSS, CX3CL1, CX3CR1, CXCL1, CXCL10, CXCL12, CXCL13, CXCL16, CXCL8, CXCL9, CXCR3, CXCR5, CYCS, CYP2B6, CYP2C19, CYP3A5, DDR1, DECR1,
DKK1, DNASE1, DNASE1L3, DUSP1, E2F2, EDN1, ELANE, ELAVL2, EMB, ENO1, ENTPD1, EPHB2, EPHX1, EPHX2, EPO, ERBB2, ESR1, EXT1, EXT2, F3, FAM167A, FASLG, FBN1, FCAR, FCGR2A,
FCGR2B, FCGR3A, FCGR3B, FCGRT, FCN1, FCN2, FCN3, FCRLA, FEN1, FGB, FGF23, FLI1, FLII, FLT3LG, FN1, FOSL2, FOXO1, FOXP3, FSTL1, FTH1, GABPA, GAS6, GATA3, GC, GPRC5B,
GRAP2, GSTA1, GSTP1, GTF2I, HAMP, HAVCR1, HAVCR2, HDAC6, HES1, HGF, HIF1A, HLA-C, HLA-DQA1, HLA-DRB1, HLA-G, HMGB1, HNF4A, HP, HPSE, HPX, HSPE1, HSPG2, HTR1A, ICAM1, ICOSLG,
IFI35, IFI44, IFIH1, IFNA1, IFNA13, IFNA17, IFNA2, IFNAR1, IFNG, IFNL3, IGBP1, IKZF1, IL10, IL10RA, IL13, IL17A, IL17B, IL17F, IL18, IL18BP, IL1B, IL2, IL20, IL21, IL22,
IL22RA2, IL23A, IL25, IL2RA, IL32, IL33, IL34, IL37, IL4, IL6, IL7, IRAK1, IRF3, IRF5, IRGM, ISG20, ITGAE, ITGAM, ITGB2, ITPRIP, JUN, KL, KLK1, KLK3, KLK4,
KNG1, KRT20, LAPTM5, LCN2, LEP, LGALS3, LGALS9, LONP1, LRRK2, LTA, LY6E, MAP1LC3B, MAPK1, MAPK14, MBD2, MBL2, MCL1, MDK, MDM2, MECP2, MEFV, MERTK, MMP2, MMP3, MMP9,
MPO, MPRIP, MS4A1, MT-CO2, MT1A, MT1B, MT1E, MT1F, MT1G, MT1H, MT1M, MT1X, MT2A, MTMR3, MTNR1A, MTOR, MTTP, MUC20, MX1, MYDGF, MYH9, NELL1, NFATC1, NFE2L2, NFKB1,
NIN, NLRP1, NLRP3, NOS1, NOS3, NOTCH3, NR3C1, NRP1, NT5C1A, OGG1, OSM, OTUB1, PADI4, PAK5, PCNA, PCSK9, PDCD1, PDGFB, PDGFRA, PECAM1, PGM1, PHYH, PIK3CA, PIK3CB, PIK3CD,
PIK3CG, PIM1, PLA2R1, PLAAT4, PLG, PMS2, PODXL, POLDIP2, PON1, PON2, PON3, POSTN, POTEF, PPIG, PRKAA1, PRKAA2, PRKAB1, PRKCB, PRL, PROCR, PRTN3, PSMB8, PSMB9, PSME3, PTEN,
PTGDS, PTGS1, PTGS2, PTK2B, PTPRZ1, PTPRZ2, PTX3, RAC1, RAPGEF5, RARB, RARRES2, RBM45, RBP4, REN, RETN, RHBDF2, RIGI, RIPK3, RIPK4, RNF19A, RTN3, S100A1, S100A4, S100A8, S100B,
SAFB, SCARB1, SDC2, SELE, SEMA3A, SERPINA3, SERPINE1, SERPING1, SGK1, SH3BP2, SIRT1, SLC5A11, SLC8A1, SMAD7, SNRPE, SOCS1, SPG7, SPINK1, SPP1, SRSF1, STAT1, STAT3, STAT4, SYK, TAT,
TET2, TFPI, TGFB1, TIMELESS, TIMP1, TLR2, TLR3, TLR4, TLR5, TLR7, TLR9, TNF, TNFAIP3, TNFRSF12A, TNFRSF13B, TNFRSF13C, TNFRSF1A, TNFRSF4, TNFSF12, TNFSF12-TNFSF13, TNFSF13, TNFSF13B, TNFSF4, TNIP1, TNIP2,
TRAF1, TRAF2, TRAF6, TRAP1, TRIM15, TRIM21, TRIM27, TTC34, TTR, TUBA1B, TYROBP, UCHL1, ULK1, USP2, VCAM1, VDR, VEGFA, VIP, VPS51, VTCN1, WDR11, XKR6, ZNF546
